Phenotype: total cataract
Species: Mus musculus
Database: Mouse Genome Informatics, Mammalian Phenotype annotations of single-gene genotypes
Description: a lens opacity which involves both nuclear and cortical regions, including all fibers of a lens; usually congenital
Identifier: MP:0010263
Synonyms: complete cataracts; total cataracts; total lens opacity
Parent terms: is a cataract

Genes whose perturbation gives this phenotype (18):
- Nhs (NHS actin remodeling regulator): Nhs<Xcat>/Y; Nhs<Xcat>/Nhs<Xcat>
- Cryba1 (crystallin, beta A1): Cryba1<Po1>/Cryba1<Po1> PMID:10585769; Cryba1<Po1>/Cryba1<+> PMID:10585769
- Cryba2 (crystallin, beta A2): Cryba2<Aca30>/Cryba2<Aca30> PMID:21212184
- Crygs (crystallin, gamma S): Crygs<Opj>/Crygs<Opj> PMID:11121426
- Idc (iris dysplasia with cataract): Idc/Idc<+> PMID:3209064
- Lim2 (lens intrinsic membrane protein 2): Lim2<To3>/Lim2<To3> PMID:8812411; Lim2<To3>/Lim2<+> PMID:8812411
- Tcm (total cataract with microphthalmia): Tcm/Tcm<+> PMID:3209064
- Alm (anterior lenticonus with microphthalmia): Alm/Alm<+> PMID:3209064
- Mip (major intrinsic protein of lens fiber): Mip<Cat-Lop>/Mip<+> PMID:7333462; Mip<Hfi>/Mip<Hfi>
- Col4a1 (collagen, type IV, alpha 1): Col4a1<ENU4004>/Col4a1<+> PMID:17179069
- Col4a2 (collagen, type IV, alpha 2): Col4a2<ENU4020>/Col4a2<+> PMID:17179069
- Cryge (crystallin, gamma E): Cryge<t>/Cryge<t> PMID:3209064; Cryge<t>/Cryge<+> PMID:3209064
- Cat5 (dominant cataract 5): Cat5<To2>/Cat5<+> PMID:3724777
- Gja8 (gap junction protein, alpha 8): Gja8<L1>/Gja8<tm1Scr> PMID:16611690
- Cryga (crystallin, gamma A): Cryga<Tol>/Cryga<+> PMID:7088001
- Crygd (crystallin, gamma D): Crygd<L23>/Crygd<L23> PMID:17652744; Crygd<L23>/Crygd<+> PMID:17652744
- Crybb2 (crystallin, beta B2): Crybb2<Aey2>/Crybb2<+> PMID:11381063; Crybb2<tm1Itl>/Crybb2<tm1Itl> PMID:18719080; Crybb2<Lop19>/Crybb2<+>
- Gbf1 (golgi-specific brefeldin A-resistance factor 1): Gbf1<em1Xzha>/Gbf1<+> PMID:39110251
